Structure: seminiferous cord
Species: Mus musculus
Database: Alliance of Genome Resources curated wild-type expression
Identifier: EMAPA:18685
Parent terms: part of testis
Child terms with annotated genes: germ cell of testis (574); Sertoli cell (201); peritubular myoid cell (33)
Aspect: anatomical structure
Further genes annotated only to more specific terms: 603

Genes expressed here (203):
- Etl4: (TS23, RNA in situ) PMID:26678520
- Lfng (LFNG O-fucosylpeptide 3-beta-N-acetylglucosaminyltransferase): (TS23, RNA in situ) PMID:18801836
- Tet3: (TS22, RNA in situ) PMID:11044607
- Glis3: (TS22, RNA in situ) PMID:14500813
- Actb: (TS28, RNA in situ) PMID:29042633
- Pdzd4: (TS23, RNA in situ) PMID:21267068
- Kpna2: (TS23, RNA in situ) PMID:17452023
- Rpp30: (TS23, RNA in situ) PMID:21267068
- Arf4: (TS22, RNA in situ) PMID:11044607
- Cyp26b1: (TS28, immunohistochemistry) PMID:31755607
- Ano1: (TS23, RNA in situ)
- Ptpn13: (TS26, RNA in situ) PMID:8749712
- Khsrp: (TS22, RNA in situ) PMID:11044607
- Ntrk1: (TS22, RNA in situ) PMID:11044607
- Nup88: (TS22, RNA in situ) PMID:11044607
- Psat1: (TS22, RNA in situ) PMID:11044607
- Tex101: (TS24, immunohistochemistry) PMID:15689535
- Ret: (TS26, RNA in situ) PMID:28341395
- Trim37 (tripartite motif-containing 37): (TS22, RNA in situ) PMID:11578880
- Dnmt3a: (TS24, immunohistochemistry) PMID:15567719; (TS26, immunohistochemistry) PMID:15567719; 1 more
- Suds3: (TS22, RNA in situ) PMID:11044607
- Plekha1: (TS23, RNA in situ) PMID:21267068
- Dmrt1: (TS24, RNA in situ) PMID:10640721
- Kdr: (TS24, knock-in reporter) PMID:20848132; (TS28, knock-in reporter) PMID:20848132; 1 more
- Cct8: (TS22, RNA in situ) PMID:11044607
- Glyr1: (TS22, RNA in situ) PMID:11044607
- Rgs11: (TS23, RNA in situ) PMID:21267068
- Letm1: (TS22, RNA in situ) PMID:11044607
- Immt: (TS23, RNA in situ) PMID:21267068
- Ctnna2: (TS23, RNA in situ) PMID:21267068
- Crim1: (TS22, RNA in situ) PMID:11084657; (TS25, RNA in situ) PMID:11084657
- Itgb1: (TS23, immunohistochemistry) PMID:27228460
- Hgf: (TS23, immunohistochemistry) PMID:12351166
- Dtna: (TS23, immunohistochemistry) PMID:15261837
- Lbx2: (TS22, RNA in situ) PMID:18304314
- Tmcc3: (TS23, RNA in situ) PMID:21267068; (TS24, RNA in situ)
- Lhx1: (TS23, RNA in situ)
- Pim1: (TS22, RNA in situ) PMID:11044607
- Hmga1: (TS25, RNA in situ) PMID:8957086
- Fth1: (TS22, RNA in situ) PMID:11044607
- Hbp1: (TS26, RNA in situ) PMID:15162515; (TS23, RNA in situ) PMID:15162515; 1 more
- Nipsnap1: (TS22, RNA in situ) PMID:11044607
- Kctd13: (TS26, immunohistochemistry) PMID:36196997
- Met: (TS26, RNA in situ) PMID:17170214; (TS23, RNA in situ) PMID:17170214
- Mybl2: (TS23, RNA in situ) PMID:8808690
- Abtb2: (TS23, RNA in situ) PMID:21267068
- Cdh1: (TS26, immunohistochemistry) PMID:18452489; (TS25, immunohistochemistry) PMID:10395010
- Stxbp2: (TS25, RNA in situ) PMID:8774707
- Casp3: (TS24, immunohistochemistry) PMID:26637965
- Gaa: (TS24, RNA in situ) PMID:10233847
- Rnf138: (TS23, RNA in situ) PMID:21267068
- Atp8b2: (TS23, RNA in situ) PMID:21267068
- Adgrg1: (TS24, RNA in situ) PMID:20981830
- Akt2: (TS24, RNA in situ) PMID:9620559
- Amh: (TS23, immunohistochemistry) PMID:19124014; (TS24, RNA in situ) PMID:12732652; 6 more
- Tex19.1: (TS24, RNA in situ) PMID:22447323; (TS22, RNA in situ) PMID:18096721
- Hectd1: (TS28, knock-in reporter) PMID:31301385
- Leo1: (TS22, RNA in situ) PMID:11044607
- Cdk5rap3: (TS22, RNA in situ) PMID:11044607
- Dnmt1: (TS26, RNA in situ) PMID:9794235
- Tspyl2: (TS23, immunohistochemistry) PMID:12619135
- Vcp: (TS22, RNA in situ) PMID:11044607
- Schip1: (TS23, RNA in situ) PMID:21267068
- Cdh3: (TS22, immunohistochemistry) PMID:8955792
- Clcn2: (TS23, RNA in situ) PMID:21267068
- Ppt1: (TS23, RNA in situ) PMID:21267068
- Dmrtc1c1: (TS23, RNA in situ)
- Kiz: (TS28, RNA in situ) PMID:18423593
- Gapvd1: (TS22, RNA in situ) PMID:11044607
- Rps27l: (TS23, RNA in situ) PMID:21267068
- Mif: (TS26, immunohistochemistry) PMID:10473131
- Psmb6: (TS22, RNA in situ) PMID:11044607
- Atrx: (TS24, RNA in situ) PMID:21672208; (TS23, RNA in situ) PMID:21672208
- Slc20a1: (TS23, RNA in situ) PMID:21267068
- Gdnf (glial cell line derived neurotrophic factor): (TS23, RNA in situ) PMID:8808409
- Hmgn2: (TS25, RNA in situ) PMID:9727833
- Wt1: (TS22, immunohistochemistry) PMID:18651984; (TS23, immunohistochemistry) PMID:8117616
- Cbx3: (TS22, RNA in situ) PMID:11044607
- Lama1: (TS25, immunohistochemistry) PMID:15923608
- Lgals7: (TS27, RNA in situ) PMID:10410902; (TS28, RNA in situ) PMID:10410902; 1 more
- Rnf34: (TS23, RNA in situ) PMID:21267068
- Nr5a1 (nuclear receptor subfamily 5, group A, member 1): (TS22, immunohistochemistry) PMID:15590666; (TS23, immunohistochemistry) PMID:10588871
- Prkcz (protein kinase C, zeta): (TS24, RNA in situ) PMID:16931174
- Tspo: (TS27, immunohistochemistry) PMID:24040265; (TS28, immunohistochemistry) PMID:24040265; 2 more
- Zbtb16: (TS26, immunohistochemistry) PMID:28341395
- Ndufab1: (TS22, RNA in situ) PMID:11044607
- Cxadr: (TS23, RNA in situ) PMID:21267068
- Ltbp2: (TS23, immunohistochemistry) PMID:19361779
- Slirp: (TS22, RNA in situ) PMID:11044607
- Rara: (TS22, RNA in situ) PMID:10021334
- Tyro3: (TS23, RNA in situ) PMID:21267068
- Tnip1: (TS22, RNA in situ) PMID:11044607
- Dnd1: (TS22, RNA in situ) PMID:15902260
- Grn: (TS22, RNA in situ) PMID:11044607
- Brpf1: (TS22, RNA in situ) PMID:11044607
- Etnk2: (TS25, RNA in situ) PMID:15161093
- Kat8 (K(lysine) acetyltransferase 8): (TS23, RNA in situ) PMID:17517537
- Sppl3: (TS22, RNA in situ) PMID:11044607
- Ccm2: (TS23, immunohistochemistry) PMID:26386873
- Vps29: (TS22, RNA in situ) PMID:11044607
- Col18a1: (TS23, RNA in situ)
- Med24: (TS22, RNA in situ) PMID:11044607
- Tfap2c: (TS23, RNA in situ) PMID:8808408; (TS22, RNA in situ) PMID:8808408
- Wdr36 (WD repeat domain 36): (TS23, RNA in situ) PMID:21267068
- Sigirr: (TS23, RNA in situ)
- Yars2: (TS23, RNA in situ) PMID:21267068
- Esrrb: (TS23, immunohistochemistry) PMID:15003627
- Plekha5 (pleckstrin homology domain containing A5): (TS22, RNA in situ) PMID:11044607
- Stra8: (TS26, RNA in situ) PMID:28341395
- Tbrg4: (TS22, RNA in situ) PMID:11044607
- Sox8: (TS24, RNA in situ) PMID:12732652; (TS23, RNA in situ) PMID:12732652
- Gfra1: (TS26, immunohistochemistry) PMID:28341395
- Itga6: (TS23, immunohistochemistry) PMID:27228460
- Myo18a: (TS22, RNA in situ) PMID:11044607
- Resf1: (TS22, RNA in situ) PMID:15861396; (TS24, RNA in situ) PMID:15861396
- Dmrtc1c2: (TS23, RNA in situ)
- Macrod2: (TS22, RNA in situ) PMID:17586838
- Cst3 (cystatin C): (TS22, RNA in situ) PMID:11044607
- Vasn: (TS22, knock-in reporter) PMID:22426063
- Epcam: (TS23, RNA in situ) PMID:21267068
- Tesc: (TS22, immunohistochemistry) PMID:19345287
- Tdrd1: (TS23, RNA in situ) PMID:14550528
- Ptov1: (TS22, RNA in situ) PMID:11044607
- Prom1: (TS24, RNA in situ)
- Mamld1: (TS28, RNA in situ) PMID:17086185; (TS27, RNA in situ) PMID:17086185
- Krt8 (keratin 8): (TS27, RT-PCR) PMID:9810706
- Fgf15: (TS23, RNA in situ)
- Tdp2 (tyrosyl-DNA phosphodiesterase 2): (TS23, RNA in situ) PMID:10764746
- Atf7ip: (TS24, RNA in situ) PMID:10777215
- Myo7a: (TS22, RNA in situ) PMID:9278160; (TS26, immunohistochemistry) PMID:9278160
- Tet1: (TS23, RNA in situ) PMID:21267068
- Gata4: (TS24, RNA in situ); (TS26, RNA in situ) PMID:10067876; 1 more
- Plxna1: (TS26, RNA in situ) PMID:15661641; (TS24, RNA in situ) PMID:15661641
- Ssbp4: (TS22, RNA in situ) PMID:11044607
- Plxnc1: (TS24, RNA in situ) PMID:15661641; (TS26, RNA in situ) PMID:15661641
- Krt18: (TS24, immunohistochemistry) PMID:9810706; (TS27, RT-PCR) PMID:9810706
- Aldh3a1: (TS22, RNA in situ) PMID:11044607
- Gstm6: (TS22, RNA in situ) PMID:19098141; (TS24, RNA in situ) PMID:19098141; 1 more
- Gata6: (TS26, RNA in situ) PMID:10067876
- Tdg: (TS26, RNA in situ) PMID:9794235
- Tpd52: (TS23, RNA in situ) PMID:21267068
- Plxnb1: (TS26, RNA in situ) PMID:15661641; (TS24, RNA in situ) PMID:15661641
- 4930422N03Rik: (TS23, RNA in situ)
- Utrn: (TS23, RNA in situ) PMID:21267068
- Tcl1: (TS23, RNA in situ) PMID:21267068
- Fn1: (TS24, immunohistochemistry) PMID:8937746
- Vdac1: (TS22, RNA in situ) PMID:11044607
- Hs6st1: (TS23, RNA in situ) PMID:21267068
- Defb19: (TS24, RNA in situ) PMID:12128228; (TS22, RNA in situ) PMID:12128228
- Alk: (TS22, immunohistochemistry) PMID:16458083; (TS23, immunohistochemistry) PMID:16458083
- Sox9: (TS25, immunohistochemistry) PMID:25142465; (TS25, RNA in situ) PMID:8787755; 6 more
- Lpin2: (TS22, RNA in situ) PMID:11044607
- Ddit4: (TS24, RNA in situ) PMID:22797524
- Akr1cl: (TS24, RNA in situ)
- Hspbap1: (TS24, RNA in situ)
- Ifitm7: (TS23, RNA in situ) PMID:21267068
- Gnb1: (TS22, RNA in situ) PMID:11044607
- Stk11 (serine/threonine kinase 11): (TS23, RNA in situ) PMID:10381580
- Fscn1: (TS22, RNA in situ) PMID:11044607
- Ror2: (TS26, RNA in situ) PMID:24753105
- Vnn1: (TS22, immunohistochemistry) PMID:15590666
- Gjb2 (gap junction protein, beta 2): (TS23, RNA in situ) PMID:21267068
- Spdya: (TS23, RNA in situ)
- Bex2: (TS23, RNA in situ) PMID:21267068
- Zxdc: (TS26, RNA in situ) PMID:15953540; (TS24, RNA in situ) PMID:15953540
- Foxs1: (TS22, RNA in situ) PMID:18288644
- Pou5f1: (TS22, RNA in situ) PMID:18096721; (TS24, RNA in situ) PMID:22447323
- Sel1l3: (TS24, RNA in situ)
- Lrrc34: (TS23, RNA in situ)
- Emg1: (TS23, RNA in situ) PMID:20858271
- Pax8: (TS24, immunohistochemistry) PMID:32852840
- Cdh4: (TS23, RNA in situ)
- Krit1: (TS24, RNA in situ) PMID:12204286; (TS26, RNA in situ) PMID:12204286; 1 more
- Map7: (TS26, RNA in situ) PMID:9745708
- Sec61g: (TS22, RNA in situ) PMID:11044607
- Trank1: (TS23, RNA in situ) PMID:21267068; (TS24, RNA in situ)
- Cst9: (TS27, RNA in situ) PMID:15923608
- Dmrtc2: (TS23, RNA in situ) PMID:12609607
- Abl2: (TS23, RNA in situ) PMID:21267068
- Tmem100: (TS23, RNA in situ)
- Lrp10: (TS22, RNA in situ) PMID:11044607
- Col4a1: (TS24, immunohistochemistry) PMID:8562707; (TS27, immunohistochemistry) PMID:8562707
- Ttc39c: (TS23, RNA in situ) PMID:21267068
- Nkx3-1: (TS25, RNA in situ) PMID:9142502; (TS22, RNA in situ) PMID:9142502
- Stc1: (TS25, immunohistochemistry) PMID:11146507
- Aldh1a2: (TS26, RNA in situ) PMID:9106168
- Dscam: (TS23, RNA in situ) PMID:9426258
- Gja1: (TS24, immunohistochemistry) PMID:11596006; (TS23, RNA in situ); 2 more
- Trp53: (TS25, immunohistochemistry) PMID:10694747
- Nid1 (nidogen 1): (TS27, immunohistochemistry) PMID:8562707; (TS24, immunohistochemistry) PMID:8562707
- Ash2l: (TS23, RNA in situ) PMID:21267068
- Igf2bp1: (TS24, RNA in situ)
- Dsp: (TS23, RNA in situ) PMID:21267068
- Tex19.2: (TS24, RNA in situ); (TS24, RNA in situ) PMID:22447323
- Zdhhc24 (zinc finger, DHHC domain containing 24): (TS23, RNA in situ) PMID:21267068
- Col1a1: (TS26, immunohistochemistry) PMID:31100714
- Prrx1 (paired related homeobox 1): (TS22, RNA in situ) PMID:11044607
- Col1a2: (TS26, immunohistochemistry) PMID:31100714
- D10Bwg1070e: (TS22, RNA in situ) PMID:11044607
- Hoxc8: (TS24, RNA in situ)
- Gcna: (TS24, immunohistochemistry) PMID:8200475; (TS24, immunohistochemistry) PMID:11596006; 4 more
- Pdgfa: (TS22, knock-in reporter) PMID:25166724; (TS23, RNA in situ) PMID:21267068
- Col4a2: (TS24, immunohistochemistry) PMID:8562707; (TS27, immunohistochemistry) PMID:8562707
